# ZNF587 (zinc finger protein 587)

Organism: Homo sapiens
Source: ChEA3 tissue library, all tissues
Content: genes co-expressed with the factor in samples of this tissue

Co-expressed genes (300):
MPV17L, SLC35E3, C15orf40, POLR2J3, ZNF445, CYSLTR1, PEX26, CA5A, RPAP2, FAM241A, WDPCP, ZNF8, FAM221A, RP11-307A17.2, ZNF793, ZNF556, RPS6KA5, ZNF814, GABPB2, ZBTB25, ADAMTSL3, KIAA1328, WTIP, TMEM212, ZBTB8A,
ZBTB8B, BLOC1S6, ASB3, KPNA5, FRK, TSLIG3C, MIPOL1, CCDC122, MORC4, ATXN3, SCAND2P, ORC4, HOOK3, FTO, MCF2L2, OPA3, PCSK7, ZNF431, ZNF26, ZNF891, TMEM45A, MAPKAPK5, SHISA9, RASEF, HELB,
AGO3, C4orf36, SLC25A16, SULT1B1, AP4S1, NEDD4, GTF2IRD2, CDKL5, ODF2L, HINFP, ZNF383, ZNF713, OPRD1, MDM4, SFT2D2, NPFFR1, METTL21A, HNRNPA1P54, TMEM192, TBC1D8B, ZNF850, C5AR2, CYB5R5, ACOT11, METTL2B,
INTU, OLA1P3, TLCD2, ABCC9, SPRYD4, TCF23, ZNF506, ZNF70, RPP14, CFLAR, CSPG4P12, L2HGDH, SMAD2, P2RX5-TAX1BP3, NSRP1, ZNF264, BCAS4, TAF8, FSIP2, ZNF382, CFAP54, CCDC125, ATP9B, RP11-286N22.8, CHST12,
GATD1, LRCH3, C2CD3, RP11-10O17.1, USP8, GK5, YIPF4, ZNF785, ZC3H11D, C2orf92, KLHL33, LRIG2, ZNF716, GEMIN6, PDE12, PLEKHM1P1, RP5-1000K24.2, MBD5, C2orf81, TRIM72, TRIM73, INO80C, OPHN1, CLN5, HERC2P5,
ASTN2, HERC2P8, RBM28, RAD51D, HCAR1, NOPCHAP1, RILPL1, HEMK1, ZNF774, RP11-58E21.1, ORAI2, COL28A1, SAG, SPIRE2, ZNF320, RNF115, PKD1L2, FAM228B, TTC7B, CFAP97D1, PCDHA4, ZNF791, CFAP69, ZNF674, ZNF283,
ZNF347, LRRC57, CATSPERG, EXOSC6, SACK1F, FBXL20, SBF2, BPTF, USHBP1, ZNF101, CTD-2521M24.4, RP11-252A24.2, TMEM182, SLC35A3, SLC9A4, DMAC2L, AACS, TOR1AIP2, F2RL3, ZNF519, RP11-124L9.2, SCLY, PGBD4, PAAF1, ATP10B,
GSTO2, ZNF121, XPNPEP3, ASPA, CACNA1D, AC074019.2, GOSR1, RDH13, ACBD7, GPALPP1, SFXN2, ZNF527, TCEANC2, CEP43, LINC02210, CNKSR3, SPATA6L, SPINK9, CNR2, MYLK3, DRC8, ATP6V0A2, ARHGAP28, TERB1, MORN3,
PDE4C, ADGRD2, SLC27A5, RP11-2I17.1, SUZ12P1, IRGQ, ARID1B, NUGGC, TMEM213, ANKLE2, CFAP92, PDE6A, SPACA6, IZUMO2, MANSC1, CRYBB2P1, PCDHGA8, CCDC150, ZNF621, ZNF665, LRRC36, SLC29A4, ZKSCAN3, RP11-586D19.1, NOL9,
RP11-229P13.2, EFCAB11, ZNF554, CLN3, PSPN, RP11-648O15.1, SMG1, TNRC6B, CATSPER2, ZNF675, ALG14, NMNAT1, UQCRHL, ZNF19, ZBTB37, GLB1L3, AC156455.2, PPP5D1P, EFCAB12, YWHAQP5, HTN1, OLA1P2, SH2D3A, KCNE4, AS3MT,
HLA-DQA1, ZNF788P, GNRHR2, XRCC2, CTC-281F24.3, AC016712.1, FGF13, ARPIN, ZNF714, AKR1B15, CCDC30, EYS, CMB9-22P13.1, KCNG4, CLCN2, SFI1, RP11-111M22.2, RNF125, ZNF829, TMEM116, RGPD5, STARD9, TRIM56, CROCCP3, GTF2IP7,
SPC25, SLC60A2, ZNF789, CRX, ZNF471, PCDHB1, ZNF557, TSPAN10, MTRFR, VPS53, PDZD7, FAM227A, ZNF726, ZNF417, RP11-192H23.4, CACNA1A, EPB41L4A, NCMAP, DAPK2, KB-1980E6.2, RASGRP3, AFG2A, FOXL2NB, AC010287.1, ZBTB20
